Organism: Mus musculus
Source: Gene Ontology annotations
Aspect: biological process
Evidence codes: IEA electronic annotation; ISO sequence orthology

Genes annotated directly (3):
- Uros (uroporphyrinogen III synthase): involved in, IEA
- Ass1 (argininosuccinate synthetase 1): involved in, IEA
- Htr2b (5-hydroxytryptamine (serotonin) receptor 2B): involved in, ISO

GO term: cellular response to amine stimulus
Any process that results in a change in state or activity of a cell (in terms of movement, secretion, enzyme production, gene expression, etc.) as a result of an amine stimulus. An amine is a compound formally derived from ammonia by replacing one, two or three hydrogen atoms by hydrocarbyl groups.
Identifier: GO:0071418
Parent terms: is a response to amine; is a cellular response to nitrogen compound
